Gene set: PMC9515221-41467 2022 33137 MOESM11 ESM.xlsx-Fig4D Combo Vs Ro P53 GSEA-RANK IN GENE LIST TP53
Species: Homo sapiens
Database: Enrichr library Rummagene transcription factors
Study: PMC9515221
Set type: gene sets mined from supplementary tables of open-access papers
Resource: https://rummagene.com/

Genes (59):
- ZMAT3 (zinc finger matrin-type 3)
- MKNK2 (MAPK interacting serine/threonine kinase 2)
- DEF6 (DEF6 guanine nucleotide exchange factor)
- FAM162A (family with sequence similarity 162 member A)
- SERTAD3 (SERTA domain containing 3)
- JUN (Jun proto-oncogene, AP-1 transcription factor subunit)
- JAG2 (jagged canonical Notch ligand 2)
- PHLDA3 (pleckstrin homology like domain family A member 3)
- PIDD1 (p53-induced death domain protein 1)
- RXRA (retinoid X receptor alpha)
- TOB1 (transducer of ERBB2, 1)
- HBEGF (heparin binding EGF like growth factor)
- SLC3A2 (solute carrier family 3 member 2)
- GADD45A (growth arrest and DNA damage inducible alpha)
- IER5 (immediate early response 5)
- RALGDS (ral guanine nucleotide dissociation stimulator)
- AK1 (adenylate kinase 1)
- SAT1 (spermidine/spermine N1-acetyltransferase 1)
- MXD4 (MAX dimerization protein 4)
- DCXR (dicarbonyl and L-xylulose reductase)
- ADA (adenosine deaminase)
- FOS (Fos proto-oncogene, AP-1 transcription factor subunit)
- PRMT2 (protein arginine methyltransferase 2)
- DDIT4 (DNA damage inducible transcript 4)
- MXD1 (MAX dimerization protein 1)
- H2AJ (H2A.J histone)
- GM2A (ganglioside GM2 activator)
- RAD51C (RAD51 paralog C)
- HMOX1 (heme oxygenase 1)
- HEXIM1 (HEXIM P-TEFb complex subunit 1)
- CCNG1 (cyclin G1)
- PPP1R15A (protein phosphatase 1 regulatory subunit 15A)
- COQ8A (coenzyme Q8A)
- FDXR (ferredoxin reductase)
- H1-2 (H1.2 linker histone, cluster member)
- TGFB1 (transforming growth factor beta 1)
- NINJ1 (ninjurin 1)
- ST14 (ST14 transmembrane serine protease matriptase)
- DNTTIP2 (deoxynucleotidyltransferase terminal interacting protein 2)
- EPHX1 (epoxide hydrolase 1)
- RAB40C (RAB40C, member RAS oncogene family)
- TXNIP (thioredoxin interacting protein)
- BTG2 (BTG anti-proliferation factor 2)
- NDRG1 (N-myc downstream regulated 1)
- CDKN2AIP (CDKN2A interacting protein)
- RPL36 (ribosomal protein L36)
- TRIB3 (tribbles pseudokinase 3)
- PDGFA (platelet derived growth factor subunit A)
- CCP110 (centriolar coiled-coil protein 110)
- ABHD4 (abhydrolase domain containing 4, N-acyl phospholipase B)
- SLC7A11 (solute carrier family 7 member 11)
- TNFSF9 (TNF superfamily member 9)
- CTSF (cathepsin F)
- PCNA (proliferating cell nuclear antigen)
- SOCS1 (suppressor of cytokine signaling 1)
- PLXNB2 (plexin B2)
- ZFP36L1 (ZFP36 like 1 zinc finger CCCH-type)
- BTG1 (BTG anti-proliferation factor 1)
- EPS8L2 (EPS8 signaling adaptor L2)
